A band
Mus musculus, Gene Ontology annotations

The dark-staining region of a sarcomere, in which myosin thick filaments are present; the center is traversed by the paler H zone, which in turn contains the M line.

Identifier: GO:0031672
Synonyms: A disc; anisotropic disc; Q disc; transverse disc
Parent terms: is a cellular anatomical structure; part of sarcomere
Child terms with annotated genes: M band (29); H zone (2)
Aspect: cellular component
Evidence codes: IBA biological aspect of ancestor; IDA direct assay; IEA electronic annotation; ISO sequence orthology

Genes annotated directly (18):
- Ank2 (ankyrin 2, brain): located in, IDA PMID:11781319; IDA (part of cell of skeletal muscle) PMID:16292983
- Kat2b (K(lysine) acetyltransferase 2B): located in, IDA (part of cardiac muscle cell; part of heart) PMID:18250163
- Klhl40 (kelch-like 40): is active in, IBA | located in, IDA (part of skeletal muscle fiber) PMID:24960163; IEA
- Klhl41 (kelch-like 41): located in, IEA
- Lmod3 (leiomodin 3 (fetal)): located in, IDA (part of skeletal muscle fiber) PMID:24960163; IEA
- Mybpc3 (myosin binding protein C, cardiac): located in, IDA PMID:10532952; ISO; ISO PMID:19850579
- Myh1 (myosin, heavy polypeptide 1, skeletal muscle, adult): located in, IDA (part of striated muscle tissue) PMID:18761673
- Myh2 (myosin, heavy polypeptide 2, skeletal muscle, adult): located in, IDA (part of striated muscle tissue) PMID:18761673
- Myl2 (myosin, light polypeptide 2, regulatory, cardiac, slow): located in, IEA
- Myl3 (myosin, light polypeptide 3): located in, IEA; ISO
- Myl4 (myosin, light polypeptide 4): is active in, IBA | located in, ISO
- Myl7 (myosin, light polypeptide 7, regulatory): located in, IEA; ISO
- Ppp1r12a (protein phosphatase 1, regulatory subunit 12A): is active in, IBA | located in, IDA PMID:11067852
- Ppp1r12b (protein phosphatase 1, regulatory subunit 12B): is active in, IBA | located in, IDA PMID:11067852
- Rpl15 (ribosomal protein L15): located in, ISO; IEA
- Ryr2 (ryanodine receptor 2, cardiac): located in, ISO; IEA
- Ttn (titin): located in, IDA (part of cardiac muscle cell; part of left ventricle cardiac muscle) PMID:16481394; IDA (part of heart) PMID:16702235
- Unc45b (unc-45 myosin chaperone B): located in, IEA

Genes annotated directly: located in, ISO (7):
Ank1 Hdac4 Rpl17 Rpl4 Rpl6 Rpl7 S100a1

Further genes annotated to more specific terms (24):
Lrrc39 Mybph Myom3 Mybpc2 Fhl2 Ppp2r5a Sptbn1 Myom1 Aldoa Cmya5 Atp2a1 Dst Trim63 Hspb1 Cryab Nbr1 Kctd6 Obscn Smtnl1 Smpx Slmap Myom2 Lmod2 Mybpc1
